C1orf167
Homo sapiens, miEAA, NPInter mature

microRNAs (10):
- hsa-miR-1224-3p
- hsa-miR-125a-3p
- hsa-miR-125b-5p
- hsa-miR-18a-3p
- hsa-miR-18b-5p
- hsa-miR-219a-5p
- hsa-miR-331-3p
- hsa-miR-4676-3p
- hsa-miR-4735-5p
- hsa-miR-493-5p
